# aminoacyl-tRNA synthetase multienzyme complex

Organism: Arabidopsis thaliana
Source: Gene Ontology annotations
Aspect: cellular component
Evidence codes: IBA biological aspect of ancestor

A multienzyme complex found in all multicellular eukaryotes composed of eight proteins with aminoacyl-tRNA synthetase activities (abbreviated as: ArgRS, AspRS, GluProRS, GlnRS, IleRS, LeuRS, LysRS, MetRS where RS is the enzyme, preceded by the amino acid it uses as a substrate) as well as three non-synthetase proteins (p43, p38, and p18) with diverse functions. Several of these subunits are known dimers, so the total polypeptide count in the multisynthetase complex is at least fifteen. All of the enzymes in this assembly catalyze the same reaction, the covalent attachment of an amino acid to either the 2'- or 3'-hydroxyl of the 3'-terminal adenosine of tRNA, but using different substrates.

Genes annotated directly: part of, IBA (5):
AT3G62120, AT4G13780, AT4G26870, AT4G31180, OVA6

Identifier: GO:0017101
Synonyms: aminoacyl-tRNA synthetase complex; multisynthetase complex
Parent terms: is a intracellular protein-containing complex; is a catalytic complex
